GO term: glycolate biosynthetic process
Species: Rattus norvegicus
Database: Gene Ontology annotations
Description: The chemical reactions and pathways resulting in the formation of glycolate, the anion of hydroxyethanoic acid (glycolic acid).
Identifier: GO:0046295
Synonyms: glycolate anabolism; glycolate biosynthesis; glycolate formation; glycolate synthesis
Parent terms: is a glycolate metabolic process; is a primary alcohol biosynthetic process; is a monocarboxylic acid biosynthetic process
Aspect: biological process
Evidence codes: IBA biological aspect of ancestor; ISO sequence orthology; ISS sequence or structural similarity

Genes annotated directly (2):
- Park7 (Parkinsonism associated deglycase): involved in, ISS; IBA; ISO
- ENSRNOG00000069013: involved in, IBA
